Transcription factor: HIVEP1 (HIVEP zinc finger 1)
Species: Homo sapiens
Database: ChEA3 tissue library, other lower GI
Content: genes co-expressed with the factor in samples of this tissue

Co-expressed genes (300):
HEATR1, DDI2, RP5-1163L11.2, AHCTF1, PCDHGC4, UBA2, ANAPC1, STON2, SHISA9, KDM6A, RPL12P29, EPHA7, EPRS1, CSRNP3, ATF6, USP25, AHR, GTF3AP2, DPRXP1, RASSF8, MTRNR2L8, PARD3B, ARID2, FKBP1AP2, ZNF460,
KLHL11, ERCC6, SLC6A15, ZNF407, RP11-689E3.2, ANKRD17, MALT1, TRIP12, ICE1, GRID2, ZNF507, WDR7, CTD-2007H13.1, FSCB, CSNK2A2, FAT2, DIP2B, SCAF8, FER, KIF1B, ADGRL3, USP24, URI1, TAS2R40, ASH1L,
RP11-592P9.3, RAPGEF2, RPL36AP15, CTB-179I1.2, EXOC2, SLC38A1, BNIP3P8, PHF3, CSE1L, ZC3H14, CBX5, HBS1L, KCNB2, ZNF134, DMXL1, RP11-134E15.1, TP53BP2, AFDN, NF1, DICER1, BLTP1, MID1, ZBED6, MAML2, ZMYM4,
ARHGAP5, AC021876.4, LRBA, MARK3P1, PTPN13, RP11-277I20.3, PRR14L, HUWE1, CDK6, BBS9, NUP205, HMGN1P2, ABLIM1, KLHL15, CNOT1, RNF169, SETD2, WAPL, KRAS, CBL, RLF, RP11-317F20.2, RP11-391L3.5, ZNF792, USP34,
APC, CCNI, MGA, EIF4G3, CDH6, ARFGEF2, RLIM, NSD1, HDAC9, TPM3P1, KLHDC10, MSH6, UTP25, AGO1, MAP1B, NIN, USP32, AJUBA, CDH2, CDC42BPA, DNM3, MTRNR2L6, REPS1, PELI1, SENP1,
GEMIN5, CDC73, MYCBP2, RAPGEF6, CPSF2, PPP1R1AP1, STAG1, AKT3, SIPA1L1, EYA4, CRLS1, OR51M1, N4BP2, ATG2B, RFX7, SBNO1, ZZZ3, SOSTDC1, CALHM5, USP38, EPG5, BIRC6, RBL1, NECTIN3, ALMS1,
AIG1P1, ATP2B1, CKAP5, ZNF106, BLTP3B, NIPBL, POLA1, NBAS, KPNA4, SETX, DYRK1A, DDX18P1, SSX1, BMPR2, TRAPPC11, RCOR1, RYR2, EIF4G2, RALGAPA1, RP11-491H9.4, KDM1A, WNT2B, ATP7A, AC009237.17, AC009238.7,
DENND4C, RP11-529A4.4, TRIP11, TOPBP1, POMK, MPDZ, PRKDC, RP11-688H10.1, GCNT1P3, RP11-123C21.1, LRRN4, CEP350, RP11-357G3.1, RAB3GAP2, RP11-520B13.8, IPO5, RP4-789D17.4, ANKRD50, PCNX1, ZNF805, ZFX, URB2, RAB22A, CTC-459F4.7, LIN7C,
ZNF451, UBR3, SEC24B, KDM5B, FLG, USF3, FOXR2, TAF9P3, PEG10, SPG11, WWC2, TRIM43, OR5AW1P, FAT1, SOD2P1, DNAJC13, CLASP1, MRTFB, TPR, CRIPTOP7, ALS2, MTOR, GJA8, MAGEC2, SMAD2,
RP11-415I12.2, HOXC13, TRIM53AP, TRIM49C, AC002075.3, IGFL1, BACH1, CTD-2127O16.2, CLDN16, MDN1, TRIM49, ZNF587B, TRBV7-4, RP11-554D14.4, CDK13, SETBP1, LEUTX, MAGEC1, CLASP2, PRAMEF2, NRIP1, RP11-548K12.4, PIK3R4, KRT6A, PRAMEF34P,
NUP155, GAPVD1, AGFG1, POU2F1, AC005758.1, SELENOV, NUP133, SPOCK2, MAGEA11, TRIM53BP, TRIM53CP, RP11-420A21.1, KRT75, RP11-432M8.17, OR2T3, MED13, CTC-432M15.3, ZDBF2, KCNQ5, QSER1, RP11-214K3.5, ANKH, IARS1, SUMO2P1, RBPMSLP,
CAMSAP2, IGFL1P1, NPM1, ATP11B, ZNF91, KIDINS220, RP11-390P2.2, RP11-107F6.4, ATF7IP, RP11-198M15.1, HSPD1P5, ZNF462, RP11-322L17.1, TRIM49D1, DST, MRGPRX1, UBE4B, TASOR2, AC009237.16, RGS7, RP11-287D1.3, MRPL45P1, SYNJ2, MYL7, WNK3
